Organism: Sus scrofa
Source: Gene Ontology annotations
Aspect: biological process
Evidence codes: IEA electronic annotation

Genes annotated directly (2):
- S1PR3 (sphingosine-1-phosphate receptor 3): involved in, IEA
- VEGFA (vascular endothelial growth factor A): involved in, IEA

GO term: negative regulation of establishment of endothelial barrier
Any process that stops, prevents or reduces the frequency, rate or extent of establishment of endothelial barrier.
Identifier: GO:1903141
Synonyms: down regulation of establishment of endothelial barrier; down-regulation of establishment of endothelial barrier; downregulation of establishment of endothelial barrier
Parent terms: is a negative regulation of endothelial cell development; is a regulation of establishment of endothelial barrier
Regulates: negatively regulates establishment of endothelial barrier
